Progressive Familial Heart Block Type I
Homo sapiens, Rat Genome Database disease ontology annotations

Identifier: DOID:9009094
Synonyms: PFHB1; PFHBI; progressive familial heart block type 1
Parent terms: is a progressive familial heart block
Child terms with annotated genes: progressive familial heart block type IA (1); progressive familial heart block type IB (1)
Evidence codes: IAGP association of genotype and phenotype

Genes annotated directly (1):
- SCN5A (sodium voltage-gated channel alpha subunit 5): IAGP from ClinVar; IAGP from ClinVar PMID:10508990; IAGP from ClinVar PMID:10532948; 50 more

Further genes annotated to more specific terms (1):
- TRPM4 (transient receptor potential cation channel subfamily M member 4)
